Organism: Homo sapiens
Source: ChEA3 tissue library, muscle
Content: genes co-expressed with the factor in samples of this tissue

Co-expressed genes (300):
RPL17, POLR2G, RPL7, DDX50, CFDP1, GEMIN8, NUDT5, RPL32, RPL35A, RPS27, SNRPB2, HMGB2, RPL15, RPL11, TTC9C, TCEAL9, CUTA, HAUS1, CLP1, RPL31, RPL24, TMEM216, THYN1, RPS18, DRC10,
RPS17, RPL13A, RANGRF, CASP6, RPL23AP49, RP11-1079K10.1, BTF3, RPS6, RPL36, RNF113A, ING4, DYNLT1, RPL23AP37, RP11-193E15.4, TCEAL8, SS18L2, FTLP5, SUMO2, COX6A1, POLR2H, AC104306.1, NPC2, RPL10A, BTG3, RP11-615I16.1,
AL022237.3, CASTOR1, DPCD, TBCA, BDH2, AC133551.1, RPL23AP44, RPL12P28, TMEM35B, DAD1, SLCO6A1, RPL10, SWI5, DRAM2, RTRAF, GCHFR, NR2C2AP, TRMT112, SNRPE, DPAGT1, SSR2, RPL41, ARL3, RPL7AP73, ERH,
SSR4, WDR54, IFT52, RPS19, BUD31, DGUOK, TMEM208, COMMD6, ALG5, RPS12, RPL27A, TMEM179B, SF3B5, RPS27A, GLOD4, CNIH1, GBA1LP, TP53TG3F, ERGIC3, C11orf58, RPL5P7, DERL2, IFT43, EFNA4, COX6B1P1,
LRR1, RP11-364M6.1, RP11-319C21.1, C14orf119, RP11-318K12.3, CDC23, BTF3L4P2, BTF3P4, PSENEN, FRG1JP, MAGEH1, RPS15AP5, CHMP5, OSTC, LSM2, BRK1, RPL10P14, AP002381.2, KRTCAP2, SLC25A14, RP11-10F11.4, HPF1, ETV2, SF3B6, PMM1,
VPS25, COX7A2L, MEA1, RPS4Y2, IQCB1, TGDS, RP11-333A23.2, CTD-2550O8.7, GLRXP3, RAE1, DYNLL1, RP11-112N19.2, AC006483.5, RPS8, CKLF, ANKRD13C-DT, PDZD11, AC104843.4, SNW1, MBIP, CSNK2B, TAF12, RPL34P17, IFI27L1, CTD-2510F5.6,
CIRSR, RPS23, PSMD10, SNRPD2, RPL39P33, ESD, AKR1A1, RPS18P13, MCTS1, C11orf98, CTD-2014B16.2, RPL19, RPL27, RPL36AP39, SPAG8, UNC119, RP11-156G14.6, LAPTM4A, CEP15, BBS12, MRPS21, SERF2, RP11-83M16.1, NOP10, PSMG2,
RPS14, RP5-849H19.2, RPL34P1, TMEM14C, TIMCCP1, RSL24D1, DPY30, PPIL3, FKBP7, ZC2HC1A, RPS4XP19, RNF181, UBA52P3, EIF3M, B4GALT3, RPL36AL, RPL26L1, RP11-428J1.2, DNALI1, BTF3P11, RPL31P7, RP1-253B10.1, TBP, RP11-444B24.2, RP1-140K8.2,
DYNLT2B, RP11-405L18.4, ZNF222, RP11-302B13.1, EAPP, TIMM9, RP11-777J24.1, RNASEK-C17orf49, RPS7, RPL32P29, RPL34, TMEM9, AC109638.1, BNIP1, SDF2, NRM, RPS13, RPL21P127, EEF1A1P34, RPL3P12, DNAJC8, MED19, RPP21, RBMX2, SPCS2,
RPL23, APOBEC3C, RP11-407P2.1, CLDND1, EXOSC1, MAGOH, NBDY, AC097523.1, RPS17P5, RPL12P25, NDUFB1P1, CFAP96, TMEM60, PGAP2, MED10, DYNLRB1, ZNF670, POLR2K, RPL29P28, AC096649.1, BTN2A2, MANBAL, TCTN3, RPL18AP16, SVBP,
MAGOHB, RPL35, RP11-330L19.1, CASP5, SELENOF, AC104843.3, RP11-697H10.1, TMEM256, RPL21P107, RP11-810O3.2, COX7A2, ST20, CTD-2503O16.1, BCAP31, RPL21P126, AC027612.6, RP11-48B14.1, MRPL17, RPL26, SLC25A5, BMS1P9, PFDN5, TXN, TMCO1, SLC66A1LP,
RPLP2, RP11-366M4.1, RP11-216N21.1, CKS1B, ARLN, RP11-157F20.1, SAP30, RPS15AP17, SNRPC, RPL32P31, FBXO17, NPM1P4, SAP30BP, RPL21P104, RPL35AP33, TMEM234, ATOX1, AC073072.7, RP5-1107A17.2, SARNP, RNASEK, SNX2, RP5-1057J7.1, SNRPFP1, ATP6V0E1

Transcription factor: ZNF177 (zinc finger protein 177)
